# WWP1

Organism: Homo sapiens
Source: miEAA, miRTarBase mature

microRNAs (4):
hsa-miR-21-5p, hsa-miR-5001-3p, hsa-miR-584-5p, hsa-miR-6728-3p
